Methylococcus capsulatus str. Bath: curated Gene Ontology annotations
Source: UniProt-GOA
Evidence codes: EXP inferred from experiment; IC inferred by curator; IDA direct assay; IPI physical interaction; ISS sequence or structural similarity; TAS traceable author statement

(2E,6E)-farnesyl diphosphate synthase activity (molecular function, GO:0004337)
- ispA (Geranyltranstransferase): enables, IDA PMID:23493556

3-beta-hydroxysteroid 3-dehydrogenase (NADP+) activity (molecular function, GO:0000253)
- sdmB (Sterol demethylase protein B): enables, EXP PMID:29784781

ATPase-coupled transmembrane transporter activity (molecular function, GO:0042626)
- MCA1808 (ABC-transporter permease protein): enables, TAS PMID:15383840
- MCA0174 (ABC transporter, permease protein): enables, TAS PMID:15383840
- MCA1399 (ABC3 transporter permease C-terminal domain-containing protein): enables, TAS PMID:15383840

NADH dehydrogenase (ubiquinone) activity (molecular function, GO:0008137)
- nuoC (NADH-quinone oxidoreductase subunit C/D): enables, ISS

glutamine synthetase activity (molecular function, GO:0004356)
- glnA (Glutamine synthetase): enables, ISS

homoserine O-succinyltransferase activity (molecular function, GO:0008899)
- metAS (Homoserine O-succinyltransferase): enables, EXP PMID:28581482

magnesium ion binding (molecular function, GO:0000287)
- MCA1834 (L-Lys-D/L-Arg epimerase): enables, IDA PMID:22392983

protein binding (molecular function, GO:0005515)
- mmoY (Methane monooxygenase component A beta chain): enables, IPI with UniProtKB:P22869 PMID:22841294; enables, IPI with UniProtKB:P22869 PMID:23395959; enables, IPI with UniProtKB:P22869 PMID:23850452
- mmoX (Methane monooxygenase component A alpha chain): enables, IPI with UniProtKB:P18798 PMID:22841294; enables, IPI with UniProtKB:P18798 PMID:23395959; enables, IPI with UniProtKB:P18798 PMID:23850452

protein homodimerization activity (molecular function, GO:0042803)
- hemF (Oxygen-dependent coproporphyrinogen-III oxidase): enables, ISS

racemase and epimerase activity (molecular function, GO:0016854)
- MCA1834: enables, IDA PMID:22392983

transaldolase activity (molecular function, GO:0004801)
- tal (Transaldolase): enables, ISS

ATP-binding cassette (ABC) transporter complex (cellular component, GO:0043190)
- MCA1808: part of, TAS PMID:15383840
- MCA0174: part of, TAS PMID:15383840
- MCA1399: part of, TAS PMID:15383840

cytoplasm (cellular component, GO:0005737)
- glnA: located in, ISS
- sdhE (FAD assembly factor SdhE): located in, ISS

membrane (cellular component, GO:0016020)
- pmoB1 (Particulate methane monooxygenase alpha subunit): located in, EXP PMID:15674245

respiratory chain complex I (cellular component, GO:0045271)
- nuoC: part of, ISS

peptide metabolic process (biological process, GO:0006518)
- MCA1834: involved in, IDA PMID:22392983

respiratory electron transport chain (biological process, GO:0022904)
- nuoF (NADH-quinone oxidoreductase subunit F): involved in, ISS PMID:15383840
- nuoG (NADH-quinone oxidoreductase): involved in, ISS PMID:15383840
- nuoC: involved in, IC
- nuoL (NADH dehydrogenase I, L subunit): involved in, ISS PMID:15383840
- nuoN (NADH-quinone oxidoreductase subunit N): involved in, ISS PMID:15383840

trans, trans-farnesyl diphosphate biosynthetic process (biological process, GO:0045337)
- ispA: involved in, IDA PMID:23493556
